Organism: Arabidopsis thaliana
Source: Gene Ontology annotations
Aspect: molecular function
Evidence codes: IDA direct assay; IEA electronic annotation

Genes annotated directly (1):
- AT4G08790 (Nitrilase/cyanide hydratase and apolipoprotein N-acyltransferase family protein): enables, IDA PMID:30692244; IEA

GO term: deaminated glutathione amidase activity
Catalysis of the reaction: N-(4-oxoglutarate)-L-cysteinylglycine + H2O = 2-oxoglutarate + L-cysteinylglycine.
Identifier: GO:0110050
Parent terms: is a hydrolase activity, acting on carbon-nitrogen (but not peptide) bonds, in linear amides
